Organism: Homo sapiens
Source: DISEASES (Jensen lab), knowledge channel; confidence from 1 to 5

Genes annotated directly: confidence 5, MedlinePlus (7):
ARR3, LRPAP1, P4HA2, PRIMPOL, SCO2, SLC39A5, ZNF644

Term: ICD10:H521
